Relations of Homo sapiens PHACTR3 in curated interaction databases, through Pathway Commons

PHACTR3 interacts with ACTB (IntAct/BioGRID) [PMID 28330616]; ACTC1 (IntAct/BioGRID) [PMID 28330616]; AMH (IntAct/BioGRID) [PMID 28330616]; ATP10B (IntAct/BioGRID) [PMID 28330616]; CAPNS2 (IntAct/BioGRID) [PMID 32296183]; CAPRIN1 (IntAct/BioGRID) [PMID 28330616]; CPVL (IntAct/BioGRID) [PMID 28330616]; CYB5B (IntAct/BioGRID) [PMID 32296183]; EEF1G (IntAct/BioGRID/HPRD) [PMID 16169070]; EIF3A (IntAct/BioGRID) [PMID 28330616]; EIF3B (IntAct/BioGRID) [PMID 28330616]; EIF3L (IntAct/BioGRID) [PMID 28330616]; G3BP1 (IntAct/BioGRID) [PMID 28330616]; GALNT9 (IntAct/BioGRID) [PMID 28330616]; GTF2I (IntAct/BioGRID) [PMID 28330616]; H3-3A (IntAct/BioGRID) [PMID 28330616]; H3-3B (IntAct/BioGRID) [PMID 28330616]; ILF2 (IntAct/BioGRID) [PMID 28330616]; ILF3 (IntAct/BioGRID) [PMID 28330616]; KCNK3 (IntAct/BioGRID) [PMID 28330616]; LRPPRC (IntAct/BioGRID) [PMID 28330616]; LSM14A (IntAct/BioGRID) [PMID 28330616]; LXN (IntAct) [PMID 17353931]; MAPK6 (IntAct/BioGRID) [PMID 21900206]; MCM2 (BioGRID) [PMID 25963833].
PHACTR3 interacts with NR3C1 (BioGRID) [PMID 31182584]; NSUN2 (IntAct/BioGRID) [PMID 28330616]; PLPP6 (IntAct/BioGRID) [PMID 32296183]; PPP1CA (IntAct/BioGRID/HPRD) [PMID 12925532, 22321011, 28330616]; PPP1CB (IntAct/BioGRID) [PMID 32296183]; PPP1CC (IntAct/BioGRID) [PMID 28330616]; RPL36A (IntAct/BioGRID) [PMID 28330616]; RRP12 (IntAct/BioGRID) [PMID 28330616]; SLIRP (IntAct/BioGRID) [PMID 28330616]; TAB1 (IntAct/BioGRID) [PMID 21900206]; UBIAD1 (IntAct/BioGRID) [PMID 32296183]; UBL5 (IntAct/BioGRID) [PMID 32296183].